Organism: Homo sapiens
Source: Enrichr library Orphanet Augmented 2021
Set type: genes associated with a disease
Resource: http://www.orphadata.org/

Genes (101):
- AADAT (aminoadipate aminotransferase)
- ADCY6 (adenylate cyclase 6)
- AMOTL2 (angiomotin like 2)
- ANKRD50 (ankyrin repeat domain 50)
- ANTXR1 (ANTXR cell adhesion molecule 1)
- APP (amyloid beta precursor protein)
- ARHGAP39 (Rho GTPase activating protein 39)
- ARHGEF17 (Rho guanine nucleotide exchange factor 17)
- ASAP2 (ArfGAP with SH3 domain, ankyrin repeat and PH domain 2)
- ATP2A2 (ATPase sarcoplasmic/endoplasmic reticulum Ca2+ transporting 2)
- ATRN (attractin)
- B4GALT2 (beta-1,4-galactosyltransferase 2)
- BACE1 (beta-secretase 1)
- BCAR1 (BCAR1 scaffold protein, Cas family member)
- BTBD3 (BTB domain containing 3)
- CAMSAP2 (calmodulin regulated spectrin associated protein family member 2)
- CAP2 (cyclase associated actin cytoskeleton regulatory protein 2)
- CASKIN2 (CASK interacting protein 2)
- CCND1 (cyclin D1)
- CD276 (CD276 molecule)
- CDC42BPA (CDC42 binding protein kinase alpha)
- CDC42BPB (CDC42 binding protein kinase beta)
- CDR2L (cerebellar degeneration related protein 2 like)
- CEP170B (centrosomal protein 170B)
- CLDN12 (claudin 12)
- CLTC (clathrin heavy chain)
- CMTM4 (CKLF like MARVEL transmembrane domain containing 4)
- CNOT12 (CCR4-NOT transcription complex subunit 12)
- CTNND1 (catenin delta 1)
- CYFIP1 (cytoplasmic FMR1 interacting protein 1)
- DAB2IP (DAB2 interacting protein)
- DAG1 (dystroglycan 1)
- DDAH1 (dimethylarginine dimethylaminohydrolase 1)
- DLG5 (discs large MAGUK scaffold protein 5)
- DOCK1 (dedicator of cytokinesis 1)
- ENAH (ENAH actin regulator)
- EPB41L1 (erythrocyte membrane protein band 4.1 like 1)
- FAT1 (FAT atypical cadherin 1)
- FKBP9 (FKBP prolyl isomerase 9)
- FNBP1L (formin binding protein 1 like)
- GNG12 (G protein subunit gamma 12)
- GPR107 (G protein-coupled receptor 107)
- GPRASP2 (G protein-coupled receptor associated sorting protein 2)
- HDLBP (high density lipoprotein binding protein)
- JADE3 (jade family PHD finger 3)
- KCTD3 (potassium channel tetramerization domain containing 3)
- LAMB1 (laminin subunit beta 1)
- LAMB2 (laminin subunit beta 2)
- LAMC1 (laminin subunit gamma 1)
- LGR4 (leucine rich repeat containing G protein-coupled receptor 4)
- LRP11 (LDL receptor related protein 11)
- LRP6 (LDL receptor related protein 6)
- MAP4K3 (mitogen-activated protein kinase kinase kinase kinase 3)
- MID1 (midline 1)
- MMP15 (matrix metallopeptidase 15)
- MPP3 (MAGUK p55 scaffold protein 3)
- MTCL1 (microtubule crosslinking factor 1)
- MTSS2 (MTSS I-BAR domain containing 2)
- MYO1B (myosin IB)
- NCKAP1 (NCK associated protein 1)
- NFE2L1 (NFE2 like bZIP transcription factor 1)
- NHSL3 (NHS like 3)
- NUDT12 (nudix hydrolase 12)
- OBSL1 (obscurin like cytoskeletal adaptor 1)
- OCRL (OCRL inositol polyphosphate-5-phosphatase)
- PCGF2 (polycomb group ring finger 2)
- PHKA1 (phosphorylase kinase regulatory subunit alpha 1)
- PPIC (peptidylprolyl isomerase C)
- PPP1R26 (protein phosphatase 1 regulatory subunit 26)
- PRRG1 (proline rich and Gla domain 1)
- PTPN21 (protein tyrosine phosphatase non-receptor type 21)
- PTPRF (protein tyrosine phosphatase receptor type F)
- PTPRU (protein tyrosine phosphatase receptor type U)
- PVR (PVR cell adhesion molecule)
- RAB23 (RAB23, member RAS oncogene family)
- RAI14 (retinoic acid induced 14)
- RAPH1 (Ras association (RalGDS/AF-6) and pleckstrin homology domains 1)
- RASAL2 (RAS protein activator like 2)
- RBFOX2 (RNA binding fox-1 homolog 2)
- RHBDF1 (rhomboid 5 homolog 1)
- RUSC2 (RUN and SH3 domain containing 2)
- SCARB2 (scavenger receptor class B member 2)
- SEZ6L2 (seizure related 6 homolog like 2)
- SH3BP4 (SH3 domain binding protein 4)
- SH3PXD2B (SH3 and PX domains 2B)
- SH3RF1 (SH3 domain containing ring finger 1)
- SHB (SH2 domain containing adaptor protein B)
- SMARCA1 (SNF2 related chromatin remodeling ATPase 1)
- SOCS6 (suppressor of cytokine signaling 6)
- SPIRE1 (spire type actin nucleation factor 1)
- TBC1D16 (TBC1 domain family member 16)
- TEAD1 (TEA domain transcription factor 1)
- TJP1 (tight junction protein 1)
- TXNRD3 (thioredoxin reductase 3)
- UNC13B (unc-13 homolog B)
- WWC2 (WW and C2 domain containing 2)
- YAP1 (Yes1 associated transcriptional regulator)
- ZDHHC9 (zDHHC palmitoyltransferase 9)
- ZFYVE9 (zinc finger FYVE-type containing 9)
- ZNF112 (zinc finger protein 112)
- ZNF629 (zinc finger protein 629)

Set: Dent disease type 2 ORPHA:93623
